MSRB1
Homo sapiens, miEAA, miRTarBase mature

microRNAs (26):
hsa-miR-122-5p, hsa-miR-1304-3p, hsa-miR-143-5p, hsa-miR-149-5p, hsa-miR-216a-5p, hsa-miR-216b-5p, hsa-miR-296-3p, hsa-miR-3135b, hsa-miR-3145-5p, hsa-miR-3187-3p, hsa-miR-3652, hsa-miR-4430, hsa-miR-4435, hsa-miR-4755-3p, hsa-miR-504-3p, hsa-miR-548s, hsa-miR-5698, hsa-miR-588, hsa-miR-627-5p, hsa-miR-6499-3p, hsa-miR-6736-3p, hsa-miR-6787-3p, hsa-miR-6793-3p, hsa-miR-6832-5p, hsa-miR-8081,
hsa-miR-937-5p
